histone pre-mRNA DCP binding
Bos taurus, Gene Ontology annotations

Binding to the downstream cleavage product (DCP) generated by histone pre-mRNA 3'-end processing.

Identifier: GO:0071208
Parent terms: is a RNA binding
Aspect: molecular function
Evidence codes: IEA electronic annotation

Genes annotated directly (2):
- SNRPB (small nuclear ribonucleoprotein polypeptides B and B1): enables, IEA
- LSM10 (LSM10, U7 small nuclear RNA associated): enables, IEA
